Vellus hair follicle, Skin
Homo sapiens, singleCellBase

Papers: A Single-Cell Transcriptomic Atlas of Human Skin Aging
Tissue: Skin

Markers, PMID 33238152 (3):
- KRT6B (keratin 6B)
- SOX9 (SRY-box transcription factor 9)
- SFRP1 (secreted frizzled related protein 1)
